Set: negative regulation of biosynthetic process
Species: Homo sapiens
Database: Harmonizome dataset GO Biological Process Annotations 2015
Description: Any process that stops, prevents, or reduces the rate of the chemical reactions and pathways resulting in the formation of substances. (Gene Ontology, GO_0009890)
Link: http://amigo.geneontology.org/amigo/term/GO:0009890
Set type: biological process

Genes (1216):
DDIT3, ANKRD33, TFCP2L1, SUDS3, EID1, KLF11, INPP5K, TRIM13, EOMES, RBM15B, E2F1, SREBF1, GNAI2, IFNA2, EIF4EBP1, GFI1B, MEF2A, ZNF488, SMARCE1, EIF2AK4, MYBBP1A, DOT1L, MT3, SMAD3, TCF25,
TRAP1, CBY1, HNRNPA2B1, FOXD1, RREB1, TRIM37, TCP10L, TWIST1, RFC1, TSC22D3, CCDC85B, P2RY13, ORMDL1, MAP2K5, TFAP4, POU2F1, ZNF254, IRF7, SOX3, HHATL, NELFA, RARG, WWTR1, TBX15, VHL,
FOXS1, FABP4, RELA, PIF1, WTIP, HOXB4, DNMT3L, HIRA, SUZ12, PAX9, STAG2, GLA, XCL1, STAT3, HOMEZ, SMC3, BMAL1, CRYM, TAGLN3, ELF3, RBBP7, TOB1, SOX18, VEGFA, FBXW11,
TBXT, RBPJ, TLE5, GFPT1, PBXIP1, BCL3, KAT8, SHOX2, RFX5, SAMD4A, HOXC8, TNF, RACK1, COMMD7, ATF3, POU4F2, HMG20A, YWHAB, FOXA1, FST, ZNF224, DNAJC2, MTA1, RTF1, FASLG,
MBD2, HIC2, HSF4, INSIG2, RYBP, ZNF703, CNOT1, FOXO3, HDAC7, TRIM8, BCOR, DEDD2, IL4, ORMDL2, PPM1F, TCF21, PKIG, CD38, HUS1, PML, SIN3B, GAS6, MSC, CTNNBIP1, PDE2A,
TGFB1, ITM2B, PRMT2, CDK9, VDR, AHR, KCTD1, NR1H2, PRAMEF17, USP47, ZFP90, CLK2, KLF10, CEBPA, ZRANB3, PATL2, ARID4A, GIGYF2, UBA52, TLE2, ZNF219, ZNF217, CAPRIN1, MAPK15, XRCC5,
TDP2, YBX3, EIF4E2, SOD1, L3MBTL1, NEUROG3, GAPDH, ZNF205, HES7, TGIF1, HOXD9, TTF1, CDX2, GSTP1, CTR9, CDKN1B, LIMS1, NOTCH2, SATB2, CTNNB1, TRIM32, TINF2, APOC3, NODAL, ID2,
ZNF253, DDX5, CITED2, SOX7, ZBTB32, ASB1, NCOR2, BACH2, NCOR1, PER2, SETDB2, DMAP1, MXI1, SOX14, BTG2, ZMYND8, SOX6, TMEM59, ING4, SIM2, NEDD4, CC2D1A, UIMC1, FXR1, CDK5,
NR1H3, HELLS, FOXD3, NOSTRIN, CBX4, INSIG1, ZBTB1, PARP1, WNT5A, CD276, MYOCD, BIRC5, TERF1, HEYL, HCFC2, MACROH2A1, DRAP1, E2F6, TAF1D, WWC2, ACVRL1, VPS72, WNT10B, UBE2D1, KMT2D,
ANKRD2, YLPM1, NKX2-1, DR1, NFX1, RFX3, TSC22D4, GCHFR, ARX, FGF9, NR6A1, CBX8, VLDLR, GPER1, TBX20, SRP9, DKK3, HMGA1, TDG, LDB1, RNF139, DACT1, THAP7, SCRT2, TFDP2,
ZNF24, LGR4, DDX3X, PRMT5, IGBP1, SPI1, NR2E3, EIF3E, ZC3H12A, REL, RECQL5, SLC27A1, ZNF148, NPR3, EDNRB, HDAC2, SLA2, PPARA, SCAP, MEN1, SKOR1, NKX3-2, TAF9B, SIAH2, RING1,
AURKB, SPEN, AGO1, DEPDC1, DNAJA3, NACC1, FOXF1, LHX1, PRICKLE1, FOSB, TBX3, PROX1, ADRA2A, PRDM8, HBZ, FEV, EIF2AK2, NR1D2, PIAS1, DAB2, TPR, NSD1, MTA2, PTH, KLF4,
SATB1, PDE8B, TRPS1, RBFOX2, NRG1, DAP, DEDD, C1QTNF12, TBPL2, NONO, GRM8, CBX1, CASP8AP2, EIF4EBP3, SHH, GLI2, CEBPB, ZBTB16, MYPOP, NKAP, SOX8, FOXO1, GHRL, PPARG, FOXP4,
SAP18, IFNL1, LEF1, ZNF157, TRIM14, SOX15, ZNF274, RIOX2, GALR3, ATXN1, ZMYND15, KDM2B, ATRX, SF1, GFI1, EIF2B1, MXD4, LEPR, ETV7, FOXA2, HEY1, FOXL2, ESR2, SIRT2, ZFPM1,
MBD3, RB1, CD34, TRIM31, GREM1, ITGAV, SIX4, TCEAL1, PAX3, DLX4, DRD4, BRCA2, TSPO, TLE1, ARID5A, PSMC5, MECP2, EP300, CGGBP1, S100A11, BAHD1, SEMA4D, KAT6B, NAB2, ITGB3,
AKAP6, TBL1Y, NFIX, KDM5C, HELT, XPO1, SUV39H2, SUV39H1, ZBTB4, NANOG, SOX17, RIPPLY1, SMYD1, EPRS1, ZNF93, SNAI1, HDAC5, IRF3, ASCL1, PRAMEF6, YBX1, PAF1, PURB, WAPL, KLF5,
CAPRIN2, RPS6KA5, GTPBP4, RPS14, HDAC3, BCLAF1, ZBTB7A, BHLHE22, GDF2, MLXIPL, GLI3, PLRG1, PHB1, ATP2B4, EIF4A3, YAF2, HAT1, PAIP2, TP53, NR2E1, LRP8, DKK1, RBM4, SCRT1, FMR1,
FGF19, SET, MTF2, PROP1, EDN1, NPY2R, PEX14, GATA3, STAT6, ACADVL, PAXBP1, GRB7, ZNF282, SIX3, ZNF174, TAF7, ZNF639, HBEGF, HRH4, FOXP1, PRDM13, MDM2, CTBP1, YWHAQ, MID2,
SREBF2, NR2F6, IKZF1, AEBP1, ID3, PATZ1, SAP130, ACER2, HMBOX1, UHRF1, NKX3-1, ZP3, CREBBP, ETV6, TIPIN, CHEK2, NR0B2, EIF4A2, FHL2, PTPRK, ZNF91, PCGF6, BEND6, EREG, NFXL1,
RITA1, BPTF, CREB1, DNAJC17, ZSCAN10, BRCA1, NFIA, EID2, MDFI, PRAME, INHA, ZFHX3, FOXH1, DLL4, AGO2, EZH2, CRY2, ENO1, ZBTB18, RCOR1, PAX5, BACE2, INSM1, PER3, SMAD4,
H1-5, FEZF2, UXT, MYC, FGFR2, AKR1C3, JAZF1, TWIST2, SFMBT1, FOXN3, BRD7, USP9X, TCF7L1, CAPN3, NKX6-1, LAG3, CBX5, PRDM1, NRIP2, HCFC1, SMAD2, MSX1, ERN2, CCND1, FNIP1,
CREBZF, LIG3, IFI27, ZBTB20, LOXL2, NFKB2, CLOCK, RRP8, WNT4, GPR87, CPEB1, TNRC18, TONSL, BTRC, MAEL, GCFC2, SOX9, MTDH, FEZF1, CENPF, DNAJB5, HDAC6, BASP1, IGF2BP1, KAT6A,
ZNF366, ZNF281, OSR1, ZNF746, CALCA, LRRFIP1, KHDRBS1, ZNF12, SP100, FOXF2, FERD3L, NEDD4L, DAPK1, TBX18, SSX1, KDM4A, SFTPD, PER1, GCLC, ALX1, MLX, POU4F1, CDAN1, MXD1, TERF2,
EAPP, HES3, HIPK2, SOX11, TIA1, OSR2, IRF1, SFPQ, ZNF85, MAGEA1, HES1, NLRP12, NF2, APOE, MEIS2, NFATC2, SNCA, MBD1, PRDM16, MXD3, EZH1, RUNX1T1, NR1H4, BHLHE41, TAF3,
E4F1, ENPP7, HMGB2, CD36, MNT, MTCL2, BCL6B, GRM2, TCEAL7, ZNF8, ZNF496, HIVEP1, NOC2L, HRH3, ZBTB14, DLX2, NKRF, CBX7, SCGB1A1, CHEK1, SOX5, TRIM27, PTCH1, FGFR3, ATXN1L,
CIRBP, BMP2, HOXD8, NFIL3, CHD8, MTA3, PLEK, APLP1, TARDBP, SRSF2, ZNF136, SERPINA12, PRKAA1, BMP5, ABCA7, PLCB1, ESX1, APEX1, EFNA1, SCMH1, HAND1, N4BP2L2, CBFA2T2, RAMP3, HSBP1,
PRAMEF2, ATF5, PSPC1, SKOR2, TRIB2, CELF1, OLIG3, HEXIM2, HDGF, SIRT7, HES2, CPEB2, CBX3, TRIB3, ZNF189, EHMT1, LANCL2, SLC18A2, TXN, PASK, LOXL3, LMO1, RNF2, NANOS3, EIF2B4,
NKX6-2, SCAI, HBE1, ATP1A1, TFAP2C, KLF12, PPP1R13L, PPM1A, BMP4, MITF, SUPT5H, ACADL, DUSP26, PURA, CERS1, OLIG2, CELA1, NOG, NDUFA13, NFATC4, CTCF, YEATS2, SMAD7, TNP1, AGO4,
FZD1, HCRT, GABBR1, NANOS1, PRAMEF16, PSMD10, TCERG1, TAF1C, BACH1, KDM1A, MAF1, NR0B1, C1D, RNF8, NR1I3, EIF2AK1, NCK1, WT1, ID1, CIART, CDKN1C, RARA, PALM, CALR, OGA,
YBX2, RUNX3, CBFA2T3, NR1D1, EN1, WWC1, SKI, NSD2, NOTCH1, SELENOS, PDGFB, ZNF345, IREB2, PPARGC1B, ZBED6, WWP2, ASXL2, DNMT3B, TBL1X, ZBTB42, TFAP2B, ZBTB33, MARCHF8, ILF3, ERF,
KDM5B, CUX1, MESP1, POU1F1, CBX2, HEY2, TRIM22, PINX1, PEX2, PKIA, HSPA8, STRAP, AKIRIN2, INS, GATAD2A, LHX9, BMPR2, OTUD7B, PDCD4, AJUBA, TRIM24, LEP, PRMT6, RELB, ESRRA,
ACP5, IGF2BP3, AGO3, HDAC1, SMARCA5, NSD3, AATF, LPIN1, PAX6, TRIM71, TNRC6A, ZNF202, TRIM21, ZGLP1, E2F8, VAX1, IRF2BPL, RBL1, CREG1, TBX22, IRF8, PHF12, NR1I2, BCL11A, NEUROD2,
JAK3, SAMD11, BCL7A, RBBP8, SALL4, PPID, OVOL2, MRE11, ORC2, GRB10, SUFU, HIF1AN, JUN, HNRNPAB, GALR2, MZF1, SALL1, IFNG, TNFRSF4, NIF3L1, SMO, TRAF7, TRIM33, ZHX3, AR,
FNIP2, RUNX2, HOXA7, HOXB3, STAT1, PRAMEF1, SIRT4, CC2D1B, DDX54, BCL6, NELFCD, NACC2, PRRX1, SIRT1, RIPPLY3, STRN3, NKX2-5, TRIM29, GSK3A, MOSPD1, MYF6, HES5, NRARP, AXIN1, DICER1,
NFIC, TRIM62, GZF1, ASCL2, GLIS3, PFDN5, MAP3K10, ETV3, PHF14, ANKRD1, SOX2, SIX1, GABPA, WWP1, MPHOSPH8, MEF2C, LILRB1, GLIS2, SALL2, ZNF536, ACD, HDAC10, SCX, CDX4, NFKB1,
ZFP36, BATF3, EIF2B5, TP73, MDFIC, ZFPM2, GALR1, RAPGEF2, MALSU1, POT1, KCNIP3, CTBP2, EED, DNMT1, SOX10, PCGF2, ARID5B, RSF1, FOXK1, ZNF425, DUSP1, EDNRA, BHLHE40, RCOR2, CNOT2,
ISL1, GHSR, ZHX1, DDX20, JDP2, KANK2, PGGT1B, AEBP2, ID4, BAZ2A, POU3F3, LMCD1, SORBS3, CCL3, GJA1, EGR1, PHB2, WDTC1, TBP, GLIS1, FXR2, BTAF1, HDAC8, CDYL, TBX6,
TNFSF4, EIF2B3, BLM, HDAC4, GATA2, SIN3A, CELF4, NPAS1, SNW1, URI1, XRCC6, DAPK3, ZMYND11, ZNF268, RLIM, DMBX1, MED25, PAX2, JUNB, MPV17L, LEFTY1, TRIM28, FOXM1, ARID1A, INHBB,
IGFBP5, S100A1, HDGFL1, UBC, IL10, ZNF256, HMGB1, ZEB2, NR2F1, TAF1B, UBE2I, IL6, TSC1, TIMELESS, ELANE, YY1, ZNF350, PRDM6, ZGPAT, GPS2, E2F7, OPRM1, SKIL, TAL1, ZIC2,
ZNF263, RAD17, SIRT5, DEAF1, TNRC6C, PRG4, NR2F2, WNT11, ARHGAP35, RASD1, TLE4, HNF1B, SUMO1, ZBTB38, MECOM, GNAI3, CDC73, SBNO2, NR2C1, HIC1, BMP7, DMRT1, IFITM3, FOXJ1, NHERF4,
PDS5A, DCAF1, RIOX1, ADIPOQ, CLTC, TCF3, VAX2, MACROH2A2, FBXW7, SETDB1, EPC1, AHRR, BRMS1L, ZKSCAN3, PDGFA, CIPC, TSHZ3, MLIP, FLCN, ASXL1, TFEC, MDM4, RPS27A, SMARCC2, TP63,
NRIP1, MKX, PSEN1, CYP27B1, HOPX, DRD2, FOXP2, HR, INHBA, ZC3H8, UBR2, HOXC6, RNF128, EHMT2, HDAC9, ATR, PRKCA, MEPCE, ZNHIT1, MUC1, SMARCA4, CPEB3, FZD8, USP3, SPDEF,
SYNCRIP, TAF1A, TBL1XR1, GATA6, HSF1, COPS2, FOXE1, CHMP1A, GRM3, TCF7L2, PDX1, ZHX2, ZNF593, FGFR1, GATA1, FLNA, NCOA2, IGF2BP2, CCR2, NELFE, RPL13A, ZNF675, NANOS2, ELK3, EIF4EBP2,
TSPYL2, CAV1, JUND, DACH1, SNAI2, PAX4, ZNF540, GSC, SLC24A5, PLK1, ZNF423, PIAS4, CHCHD3, ATF7IP, TXNIP, GRM7, HINFP, CRY1, ZNF382, USP2, MYB, TFAP2A, SP3, RNF168, ETS2,
PF4, CDK5R1, DAB2IP, CIITA, GSK3B, HTR1B, CBX6, RBM15, BRMS1, CREM, GMNN, TGFB3, HEXIM1, MAGED1, NFE2L3, WWC3, GCK, PAIP2B, NPAT, CIRSR, PTGIS, UBP1, TRAF6, SMARCA2, DUSP22,
IKZF4, ELK4, CCL5, TRIM11, APOC1, LTB4R2, RXRA, BANK1, PRDX5, DAXX, C1QBP, JARID2, PPARD, PSMC3, THRA, SIGIRR, ANG, OVOL1, MAD2L2, ATP8B1, PRAMEF22, DRD3, SAP30, ATN1, ENC1,
SFRP2, PA2G4, LPCAT1, FOXP3, ZFP57, FOXG1, YAP1, HMX1, PRG3, RARB, UBB, KAT5, IFI16, SMYD2, NAB1, MSX2, SRC, SIX5, THRB, FCN3, DNMT3A, ZEB1, SNX6, PLK3, AP2A1,
ENPP1, NIPBL, IRF2, FOXC2, MED1, MTERF3, BARX2, SUPT4H1, HOXA2, CACNA1A, REST, POU2F3, SFRP1, CIC, ZNF431, CDKN2A, CITED1, PID1, TBX2, C1QTNF3, KMT5A, EIF2AK3, TSG101, LCOR, UBE2D3,
HESX1, SMC1A, LIMD1, MAF, PRDM5, PAWR, SMURF2, APBB1, HMGA2, PRAMEF15, DLX1, HHEX, CDC6, CUX2, NELFB, GABBR2
